Organism: Homo sapiens
Source: Enrichr library Transcription Factor PPIs
Set type: proteins that physically interact with the named protein or belong to its complex

Genes (14):
ADGRB2, ATF1, CIC, DHX16, FANCG, GABPA, HCFC1, LMO3, MAGEB18, RYBP, TDRD7, UBC, USO1, YAF2

Gene list: GABPB1
